# nucleotide transport

Organism: Homo sapiens
Source: Harmonizome dataset GO Biological Process Annotations 2015
Set type: biological process

The directed movement of a nucleotide, any compound consisting of a nucleoside that is esterified with (ortho)phosphate, into, out of or within a cell. (Gene Ontology, GO_0006862)

Genes (21):
- GJA1 (gap junction protein alpha 1)
- SLC25A24 (solute carrier family 25 member 24)
- SLC35D2 (solute carrier family 35 member D2)
- SLC35A5 (solute carrier family 35 member A5)
- SLC25A6 (solute carrier family 25 member 6)
- SLC25A33 (solute carrier family 25 member 33)
- SLC35B2 (solute carrier family 35 member B2)
- SLC35B4 (solute carrier family 35 member B4)
- SLC25A36 (solute carrier family 25 member 36)
- SLC35A2 (solute carrier family 35 member A2)
- P2RX7 (purinergic receptor P2X 7)
- SLC35A1 (solute carrier family 35 member A1)
- SLC35B1 (solute carrier family 35 member B1)
- CALHM1 (calcium homeostasis modulator 1)
- SLC25A17 (solute carrier family 25 member 17)
- ABCC11 (ATP binding cassette subfamily C member 11)
- SLC25A23 (solute carrier family 25 member 23)
- SLC35D1 (solute carrier family 35 member D1)
- SLC25A42 (solute carrier family 25 member 42)
- SLC35A3 (solute carrier family 35 member A3)
- SLC25A19 (solute carrier family 25 member 19)

Link: http://amigo.geneontology.org/amigo/term/GO:0006862
